Organism: Mus musculus
Source: Gene Ontology annotations
Aspect: molecular function
Evidence codes: IBA biological aspect of ancestor; IDA direct assay; IEA electronic annotation; ISO sequence orthology; ISS sequence or structural similarity; TAS traceable author statement

Genes annotated directly (7):
- Acaa1a (acetyl-Coenzyme A acyltransferase 1A): enables, TAS PMID:11461119; IEA; ISO
- Acaa1b (acetyl-Coenzyme A acyltransferase 1B): enables, IEA; ISS; ISO
- Acaa2: enables, IEA; ISS; IBA; ISO
- Acat1 (acetyl-Coenzyme A acetyltransferase 1): enables, IDA PMID:12114517; IDA PMID:7592824; IEA; IBA; 2 more
- Acat2 (acetyl-Coenzyme A acetyltransferase 2): enables, IEA; IBA; ISO; ISO (occurs in cytosol) PMID:4156910
- Acat3 (acetyl-Coenzyme A acetyltransferase 3): enables, IEA; ISO
- Hadhb (hydroxyacyl-CoA dehydrogenase trifunctional multienzyme complex subunit beta): enables, IDA (occurs in macrophage) PMID:32513690; IBA

GO term: acetyl-CoA C-acetyltransferase activity
Catalysis of the reaction: 2 acetyl-CoA = CoA + acetoacetyl-CoA.
Identifier: GO:0003985
Parent terms: is a acetyl-CoA C-acyltransferase activity; is a C-acetyltransferase activity
